# antennal mechanosensory and motor center AMMC Di4 neuron

Organism: Drosophila melanogaster
Source: Alliance of Genome Resources curated wild-type expression

Descending ipsilateral neuron whose cell body is located in the cell body rind on the ventral region of the mushroom body calyx. The primary neurite extends anterioventrally to form postsynaptic terminals in the wedge, anterior ventrolateral protocerebrum (AVLP), in the glomerulus of the posterior ventrolateral protocerebrum (PVLP) which is targeted by LC4 neurons and in the non-glomerular region, and in the antennal mechanosensory and motor center (AMMC) zones A and B. One branch extends posterioventromedially to form presynaptic terminals in the saddle and posterior gnathal ganglion. It then exits the brain, projecting into the thoracic-abdominal ganglion.

Genes expressed here (1):
- Rcd-1r (Rcd-1 related): (adult stage, in situ reporter) PMID:26762251

Identifier: FBbt:00111489
Synonyms: AMMC-Di4
Parent terms: is a adult descending neuron; is a adult CNS neuron; part of adult central nervous system
